Organism: Homo sapiens
Source: Probes & Drugs

Targets (5):
- ALDH1A1 (aldehyde dehydrogenase 1 family member A1): biochemical pActivity 4.62
- FTL (ferritin light chain): biochemical pActivity 4.5
- HTT (huntingtin): biochemical pActivity 6.2
- KDM4E (lysine demethylase 4E): biochemical pActivity 4.4
- THRB (thyroid hormone receptor beta): biochemical pActivity 4.6

Compound: PD228073
